Structure: thymus (part 1 of 5)
Species: Mus musculus
Database: Alliance of Genome Resources curated wild-type expression
Identifier: EMAPA:18768
Parent terms: is a hemolymphoid system gland; part of hemolymphoid system; part of immune system
Child terms with annotated genes: thymus medullary core (116); thymus thin fibrous capsule (6); thymus cortex (82); thymus epithelium (21); thymus trabecula (1); thymus lymphoid tissue (1); thymus blood vessel (2)
Aspect: anatomical structure

Genes expressed here (2780):
- 1110006E14Rik: (TS27, RT-PCR) PMID:23832304
- 1700021F13Rik: (TS25, RT-PCR) PMID:36318802
- 1700088E04Rik (RIKEN cDNA 1700088E04 gene): (TS28, knock-in reporter) PMID:24194600
- 2610028H24Rik: (TS28, RT-PCR) PMID:12466854
- 4930563E22Rik: (TS28, knock-in reporter) PMID:24194600
- 4933409K07Rik: (TS28, RT-PCR) PMID:16901643
- 4933427D14Rik: (TS28, knock-in reporter) PMID:24194600
- A2ml1: (TS28, RT-PCR) PMID:30899053
- A4galt: (TS28, knock-in reporter) PMID:24194600
- AA465934: (TS28, RT-PCR) PMID:12383505
- Abca3: (TS28, RT-PCR) PMID:16982851; (TS28, knock-in reporter) PMID:24194600
- Abca7: (TS28, northern) PMID:11435699
- Abcb6: (TS28, northern) PMID:16467350
- Abcb7: (TS28, northern) PMID:9143506; (TS28, northern) PMID:16467350
- Abcc12: (TS28, RT-PCR) PMID:12801629
- Abcd2: (TS28, RT-PCR) PMID:10504404
- Abcf1: (TS28, knock-in reporter) PMID:28542262; (TS28, northern) PMID:28542262
- Abcf2: (TS24, RNA in situ) PMID:15226823
- Abcg1: (TS28, RT-PCR) PMID:12466854; (TS28, RT-PCR); 1 more
- Abcg2: (TS28, knock-in reporter) PMID:24194600
- Abcg4: (TS28, RT-PCR) PMID:12137944
- Abcg8: (TS28, knock-in reporter) PMID:24194600
- Abhd14a (abhydrolase domain containing 14A): (TS28, RT-PCR) PMID:14667578
- Abi1: (TS28, RT-PCR)
- Abl1: (TS28, western) PMID:9883720
- Abl2: (TS28, western) PMID:9883720
- Acap1: (TS28, knock-in reporter) PMID:24194600
- Acd: (TS28, northern) PMID:15537664
- Ace (angiotensin I converting enzyme): (TS28, knock-in reporter) PMID:24194600; (TS28, RT-PCR)
- Acer2: (TS28, RT-PCR) PMID:29401619
- Ache: (TS28, RT-PCR)
- Acin1: (TS24, RNA in situ) PMID:15226823
- Ackr3: (TS27, RNA in situ) PMID:21246655; (TS28, northern) PMID:16940167
- Ackr4: (TS28, RT-PCR)
- Aco1: (TS28, RT-PCR) PMID:23135277
- Acox1: (TS27, RT-PCR) PMID:22154759; (TS25, RT-PCR) PMID:22154759; 1 more
- Acp2: (TS28, northern) PMID:1506664
- Acp5: (TS26, RNA in situ) PMID:10853965
- Acsf2: (TS28, knock-in reporter) PMID:24194600
- Acsl5 (acyl-CoA synthetase long-chain family member 5): (TS28, knock-in reporter) PMID:24194600
- Acsm2: (TS28, knock-in reporter) PMID:24194600
- Acta1 (actin alpha 1, skeletal muscle): (TS28, RT-PCR)
- Acta2: (TS28, immunohistochemistry) PMID:23499552
- Actg1: (TS28, knock-in reporter) PMID:24194600
- Actr3: (TS28, northern) PMID:18035060
- Acvr1 (activin A receptor, type 1): (TS28, knock-in reporter) PMID:24194600
- Acvrl1: (TS28, knock-in reporter); (TS28, RT-PCR)
- Ada: (TS28, RT-PCR)
- Adam10: (TS28, RNA in situ) PMID:11032903
- Adam17: (TS28, RNA in situ) PMID:11032903
- Adam2: (TS28, RT-PCR)
- Adam23: (TS27, RT-PCR) PMID:24589776
- Adam28: (TS28, RT-PCR) PMID:11867223
- Adam33: (TS28, RT-PCR) PMID:11897009
- Adam8: (TS28, knock-in reporter) PMID:24194600
- Adamts1: (TS28, RT-PCR) PMID:12466854
- Adamts10: (TS28, RT-PCR) PMID:15112104
- Adamts15: (TS28, knock-in reporter) PMID:24194600
- Adamts18: (TS28, RT-PCR) PMID:27638769
- Adamts4 (ADAM metallopeptidase with thrombospondin type 1 motif 4): (TS28, RT-PCR)
- Adamts5 (ADAM metallopeptidase with thrombospondin type 1 motif 5): (TS28, RT-PCR); (TS28, knock-in reporter)
- Adamtsl4: (TS28, RT-PCR) PMID:12706885
- Adamtsl5 (ADAMTS-like 5): (TS28, western) PMID:23010571; (TS28, RT-PCR) PMID:23010571
- Adar: (TS28, knock-in reporter) PMID:24194600
- Adarb1 (adenosine deaminase, RNA-specific, B1): (TS28, RT-PCR) PMID:12466854
- Adck2: (TS28, knock-in reporter) PMID:24194600
- Adcy10: (TS28, RT-PCR) PMID:10737962
- Adcy3: (TS28, RT-PCR)
- Adcy4 (adenylate cyclase 4): (TS28, RT-PCR)
- Adcy6: (TS28, knock-in reporter) PMID:24194600
- Adcy7: (TS28, RT-PCR); (TS28, knock-in reporter)
- Adgre1: (TS27, immunohistochemistry) PMID:17628549; (TS24, immunohistochemistry) PMID:17628549; 4 more
- Adgre5: (TS28, RT-PCR); (TS28, knock-in reporter)
- Adgrf4: (TS28, RT-PCR) PMID:22837050
- Adgrf5: (TS28, RT-PCR) PMID:23590306; (TS28, RT-PCR) PMID:22837050
- Adgrg6: (TS28, RT-PCR) PMID:21124978
- Adipor1: (TS28, RT-PCR); (TS28, RT-PCR) PMID:18769639
- Adipor2 (adiponectin receptor 2): (TS28, knock-in reporter) PMID:24194600; (TS28, knock-in reporter); 1 more
- Adissp: (TS28, knock-in reporter) PMID:24194600
- Adk: (TS28, RT-PCR)
- Adm: (TS24, immunohistochemistry) PMID:9724050
- Adora1: (TS28, knock-in reporter) PMID:24194600
- Adora2a: (TS28, RT-PCR)
- Adora2b: (TS28, knock-in reporter) PMID:24194600
- Adra2a (adrenergic receptor, alpha 2a): (TS28, knock-in reporter) PMID:24194600
- Adrb1: (TS28, RT-PCR)
- Afap1l2: (TS28, knock-in reporter) PMID:24194600
- Aff1: (TS26, northern) PMID:9880680; (TS25, northern) PMID:9880680; 4 more
- Aff4 (AF4/FMR2 family, member 4): (TS28, northern) PMID:16024815
- Afg1l (AFG1 like ATPase): (TS28, RT-PCR) PMID:12079282
- Ager: (TS28, RT-PCR); (TS24, immunohistochemistry) PMID:19679874
- Agpat1: (TS28, knock-in reporter) PMID:24194600
- Agpat3: (TS28, RT-PCR) PMID:12466854
- Ahctf1: (TS28, northern) PMID:11952839; (TS24, RT-PCR) PMID:11952839; 2 more
- Ahi1: (TS28, western) PMID:18785627
- Ahnak: (TS28, knock-in reporter) PMID:24194600
- AI467606: (TS28, knock-in reporter) PMID:24194600
- AI837181: (TS28, knock-in reporter) PMID:24194600
- Aicda: (TS28, RT-PCR) PMID:15448152
- Aimp1: (TS25, RNA in situ) PMID:9770485
- Aire: (TS28, northern) PMID:10925280; (TS25, immunohistochemistry) PMID:22425250; 17 more
- Ak2: (TS28, RT-PCR) PMID:24587121; (TS28, RT-PCR); 1 more
- Akap11: (TS28, knock-in reporter) PMID:24194600
- Akr1b8: (TS28, knock-in reporter) PMID:24194600
- Akr1d1: (TS28, knock-in reporter) PMID:24194600
- Akt1: (TS28, RT-PCR) PMID:12783884; (TS28, RT-PCR); 4 more
- Akt2: (TS28, RT-PCR) PMID:12783884; (TS27, western) PMID:16287854
- Akt3 (Akt serine/threonine kinase 3): (TS28, RT-PCR) PMID:12783884; (TS27, western) PMID:16287854
- Aktip: (TS28, northern) PMID:9383278
- Alas2: (TS28, RT-PCR)
- Aldoa: (TS28, knock-in reporter) PMID:24194600
- Alg11: (TS28, knock-in reporter) PMID:24194600
- Alg2 (ALG2 alpha-1,3/1,6-mannosyltransferase): (TS28, knock-in reporter) PMID:24194600
- Alkbh1: (TS28, RT-PCR) PMID:21072209
- Alox5ap: (TS25, RNA in situ) PMID:19358825; (TS27, RNA in situ) PMID:19358825; 1 more
- Alpl: (TS28, RT-PCR) PMID:18997814
- Alx1: (TS28, RNA in situ) PMID:20932939; (TS27, RNA in situ) PMID:20932939
- Alyref: (TS27, RNA in situ) PMID:16033648
- Amigo3: (TS28, knock-in reporter) PMID:24194600
- Anapc15: (TS28, knock-in reporter) PMID:24194600
- Ang: (TS28, knock-in reporter) PMID:24194600
- Ang6: (TS28, knock-in reporter) PMID:24194600
- Angpt2: (TS28, RT-PCR) PMID:19164599
- Angptl4: (TS28, northern) PMID:10698685; (TS28, RT-PCR) PMID:15112104
- Ankfy1: (TS27, northern) PMID:10092534; (TS28, knock-in reporter) PMID:24194600; 1 more
- Ankib1 (ankyrin repeat and IBR domain containing 1): (TS28, knock-in reporter) PMID:24194600
- Ankmy2: (TS28, western) PMID:25077969
- Ankrd54: (TS28, northern) PMID:19064729
- Ano1 (anoctamin 1, calcium activated chloride channel): (TS24, RNA in situ) PMID:18585372; (TS24, RNA in situ) PMID:18729231
- Antkmt (adenine nucleotide translocase lysine methyltransferase): (TS28, knock-in reporter) PMID:24194600
- Antxr1: (TS28, RT-PCR) PMID:32244499; (TS27, RT-PCR) PMID:32244499
- Anxa5: (TS28, RT-PCR)
- Anxa8: (TS28, northern) PMID:17082908
- Ap1g1: (TS28, knock-in reporter) PMID:24194600
- Ap2b1: (TS28, RT-PCR) PMID:12383505
- Ap3s1: (TS28, knock-in reporter) PMID:24194600
- Ap4e1: (TS28, knock-in reporter) PMID:24194600
- Apbb2: (TS28, knock-in reporter) PMID:24194600
- Apc: (TS28, RT-PCR)
- Aph1a (aph1 homolog A, gamma secretase subunit): (TS28, knock-in reporter) PMID:24194600
- Aplnr: (TS28, knock-in reporter) PMID:24194600
- Apoe: (TS28, RT-PCR)
- Apof: (TS28, knock-in reporter) PMID:24194600
- App: (TS28, RT-PCR) PMID:12466854
- Aqp11: (TS28, knock-in reporter) PMID:24194600
- Aqp3: (TS28, knock-in reporter) PMID:24194600
- Araf: (TS28, northern) PMID:1690378; (TS24, northern) PMID:1690378
- Arap1: (TS28, knock-in reporter) PMID:24194600
- Arf1: (TS28, knock-in reporter) PMID:24194600
- Arf6: (TS28, western) PMID:21069828; (TS27, western) PMID:21069828; 2 more
- Arfgef2: (TS25, RNA in situ) PMID:16320251
- Arg1: (TS25, RNA in situ) PMID:12049781; (TS28, RT-PCR); 1 more
- Arglu1: (TS28, RT-PCR) PMID:30698747
- Arhgap20 (Rho GTPase activating protein 20): (TS27, RT-PCR) PMID:17567914
- Arhgap5: (TS26, western) PMID:12015964
- Arhgdib: (TS28, northern) PMID:7512369
- Arhgef10: (TS28, knock-in reporter) PMID:24194600
- Arhgef12: (TS28, knock-in reporter) PMID:24194600
- Arhgef15: (TS28, knock-in reporter) PMID:24194600
- Arid3a: (TS28, knock-in reporter) PMID:24194600
- Arih2: (TS28, knock-in reporter) PMID:24194600
- Arl10: (TS28, knock-in reporter) PMID:24194600
- Arnt: (TS28, northern) PMID:8657146; (TS27, RNA in situ) PMID:12502753; 1 more
- Arnt2: (TS25, RNA in situ) PMID:12502753; (TS27, RNA in situ) PMID:12502753
- Arpc5l (actin related protein 2/3 complex, subunit 5-like): (TS28, knock-in reporter) PMID:24194600
- Arrb2: (TS28, knock-in reporter) PMID:24194600
- Art1: (TS28, RT-PCR)
- Asah2 (N-acylsphingosine amidohydrolase 2): (TS28, northern) PMID:14557071
- Asb8: (TS28, knock-in reporter) PMID:24194600
- Aspm: (TS24, RNA in situ) PMID:12351193
- Aspn: (TS28, northern) PMID:11152695
- Asprv1: (TS28, RT-PCR) PMID:16837463
- Atf1: (TS26, western) PMID:12015964
- Atf3: (TS28, RT-PCR)
- Atf4: (TS28, western) PMID:10885750; (TS28, northern) PMID:10885750
- Atf6b: (TS28, knock-in reporter) PMID:24194600
- Atg3: (TS28, knock-in reporter) PMID:24194600
- Atm: (TS28, northern) PMID:10716718; (TS26, RNA in situ) PMID:8969240; 2 more
- Atn1: (TS28, knock-in reporter) PMID:24194600
- Atp10a: (TS28, RNA in situ) PMID:11015572; (TS25, RNA in situ) PMID:11015572
- Atp12a: (TS28, knock-in reporter) PMID:24194600
- Atp13a2 (ATPase type 13A2): (TS28, knock-in reporter) PMID:24194600
- Atp1a1: (TS28, RNA in situ) PMID:20932939; (TS27, RNA in situ) PMID:20932939; 1 more
- Atp2a2: (TS28, knock-in reporter) PMID:24194600
- Atp5f1a: (TS28, western) PMID:23889209
- Atp5f1b: (TS28, western) PMID:23889209
- Atp5mk: (TS28, knock-in reporter) PMID:24194600
- Atp5pf: (TS28, RT-PCR) PMID:12466854
- Atp5po: (TS28, RT-PCR) PMID:12466854; (TS28, knock-in reporter) PMID:24194600
- Atp6v0a2: (TS28, northern) PMID:9325490; (TS28, western) PMID:7619235
- Atp6v0a4: (TS28, knock-in reporter) PMID:24194600
- Atp6v0d1: (TS28, RT-PCR)
- Atp8a1: (TS25, RNA in situ) PMID:11015572; (TS28, RT-PCR); 1 more
- Atp8a2: (TS25, RNA in situ) PMID:11015572; (TS28, RNA in situ) PMID:11015572
- Atp9a: (TS28, RNA in situ) PMID:11015572
- Atp9b: (TS25, RNA in situ) PMID:11015572; (TS28, RNA in situ) PMID:11015572
- Atxn3: (TS24, immunohistochemistry) PMID:15233999
- Aurkb: (TS28, RT-PCR)
- Avpr1a: (TS28, RT-PCR)
- Avpr1b: (TS28, RT-PCR)
- Axin1 (axin 1): (TS28, RT-PCR) PMID:9230313; (TS28, northern) PMID:9230313
- Axin2: (TS28, knock-in reporter) PMID:24194600
- Axl: (TS28, knock-in reporter); (TS28, RT-PCR) PMID:7784083; 1 more
- B130002B16Rik: (TS27, RT-PCR) PMID:23515577; (TS28, RT-PCR) PMID:23515577
- B2m: (TS28, knock-in reporter) PMID:24194600
- B3galnt1: (TS28, RT-PCR)
- B3galt2: (TS28, RT-PCR); (TS28, knock-in reporter)
- B3galt4: (TS28, RT-PCR) PMID:15112104
- B3galt5: (TS28, RT-PCR) PMID:12466854; (TS28, RT-PCR)
- B3gnt2: (TS28, northern) PMID:11210191; (TS28, RT-PCR)
- B3gnt3 (UDP-GlcNAc:betaGal beta-1,3-N-acetylglucosaminyltransferase 3): (TS28, RT-PCR)
- B3gnt5: (TS28, northern) PMID:11384981
- B4gat1: (TS28, knock-in reporter) PMID:24194600
- Bacc1: (TS28, knock-in reporter) PMID:24194600
- Bace1: (TS28, RNA in situ) PMID:11032903
- Bace2 (beta-site APP-cleaving enzyme 2): (TS28, RNA in situ) PMID:11032903; (TS28, RT-PCR) PMID:12466854
- Bach1: (TS28, knock-in reporter) PMID:24194600; (TS28, RT-PCR) PMID:12466854
- Bad: (TS28, RT-PCR)
- Bag1: (TS28, RT-PCR)
- Bak1: (TS28, RNase protection) PMID:11278671; (TS28, RT-PCR)
- Banp: (TS28, northern) PMID:10940556
- Bax: (TS27, western) PMID:12717433; (TS28, RT-PCR); 1 more
- BB283400: (TS28, RT-PCR) PMID:28819115
- Bbc3: (TS28, western) PMID:24013501; (TS28, RT-PCR) PMID:24013501
- Bcar1: (TS28, RT-PCR); (TS28, RT-PCR) PMID:16687575
- Bcl11a: (TS28, RT-PCR) PMID:10757802
- Bcl11b: (TS26, RNA in situ) PMID:15465497; (TS28, western) PMID:12717433
- Bcl2: (TS25, immunohistochemistry) PMID:8360476; (TS26, RT-PCR) PMID:8132207; 11 more
- Bcl2a1a (B cell leukemia/lymphoma 2 related protein A1a): (TS26, RT-PCR) PMID:8952545; (TS28, RT-PCR) PMID:8952545; 2 more
- Bcl2l1: (TS28, northern) PMID:7607090; (TS28, northern) PMID:14623242; 8 more
- Bcl2l11: (TS27, western) PMID:12717433
- Bcl2l12: (TS28, knock-in reporter) PMID:24194600
- Bcl3: (TS28, knock-in reporter) PMID:24194600
- Bcl6: (TS28, northern) PMID:7478591; (TS28, RT-PCR); 2 more
- Bco1: (TS28, northern) PMID:11092891
- Bcs1l: (TS28, knock-in reporter) PMID:24194600
- Bdkrb1: (TS28, RT-PCR)
- BE135129: (TS28, RT-PCR) PMID:15112104
- Becn2 (beclin 2): (TS28, RT-PCR) PMID:23954414
- Best2: (TS28, knock-in reporter) PMID:24194600
- Bex6: (TS28, knock-in reporter) PMID:24194600
- Bgn: (TS28, northern) PMID:11152695
- Bhlhe40 (basic helix-loop-helix family, member e40): (TS28, knock-in reporter) PMID:24194600
- Bhlhe41: (TS28, RT-PCR) PMID:12657651; (TS28, western) PMID:30988352
- Bid: (TS28, RT-PCR)
- Birc5: (TS28, northern) PMID:9990045; (TS28, RNA in situ) PMID:9990045; 1 more
- Blm: (TS28, northern) PMID:9808625
- Bltp1: (TS28, knock-in reporter) PMID:24194600
- Bmi1: (TS28, knock-in reporter) PMID:24194600; (TS28, western) PMID:9571155
- Bmp4: (TS28, RT-PCR) PMID:10981962
- Bmp8a: (TS28, RT-PCR)
- Bmx: (TS27, RT-PCR) PMID:9373244; (TS26, RT-PCR) PMID:9373244
- Bnip5: (TS28, knock-in reporter) PMID:24194600
- Boc: (TS28, knock-in reporter) PMID:24194600
- Bola1: (TS28, knock-in reporter) PMID:24194600
- Borcs6: (TS28, knock-in reporter) PMID:24194600
- Bpifa1: (TS26, RT-PCR) PMID:11396972; (TS27, RT-PCR) PMID:11396972; 5 more
- Bpifb1: (TS28, northern) PMID:14745963
- Braf: (TS24, northern) PMID:1690378; (TS28, RT-PCR)
- Brca1 (breast cancer 1, early onset): (TS28, RT-PCR); (TS28, northern) PMID:8634697; 1 more
- Brca2: (TS28, northern) PMID:9119389; (TS28, RT-PCR)
- Brd2: (TS25, northern) PMID:10636473; (TS28, RT-PCR) PMID:10636473; 1 more
- Brd3 (bromodomain containing 3): (TS28, RT-PCR) PMID:20932939
- Brk1: (TS28, northern) PMID:20861187
- Brpf1: (TS28, knock-in reporter) PMID:24646517
- Brwd1: (TS28, RT-PCR) PMID:12466854
- Btbd1: (TS28, knock-in reporter) PMID:24194600
- Btg2: (TS27, northern); (TS28, knock-in reporter) PMID:24194600; 3 more
- Btg3: (TS28, RT-PCR) PMID:12466854
- Bub1: (TS28, RT-PCR) PMID:19617567; (TS28, northern) PMID:9889005
- Bub1b (BUB1B, mitotic checkpoint serine/threonine kinase): (TS28, northern) PMID:9889005
- C030029H13Rik: (TS28, RT-PCR) PMID:16901643
- C1qb (complement component 1, q subcomponent, beta polypeptide): (TS28, knock-in reporter) PMID:24194600
- C1ql3: (TS28, RT-PCR) PMID:21378161
- C1qtnf9: (TS28, RT-PCR) PMID:18787108
- C1ra: (TS28, knock-in reporter) PMID:24194600
- C2: (TS27, RT-PCR) PMID:8138038; (TS28, RT-PCR) PMID:8138038
- C3: (TS28, knock-in reporter) PMID:24194600; (TS27, RT-PCR) PMID:8138038; 1 more
- C4b: (TS28, RT-PCR) PMID:8138038; (TS27, RT-PCR) PMID:8138038
- C9orf72: (TS28, knock-in reporter) PMID:24194600
- Ca9: (TS28, western) PMID:15385577
- Cab39l: (TS28, knock-in reporter) PMID:24194600
- Cacna1c: (TS28, RT-PCR); (TS28, knock-in reporter)
- Cacnb3: (TS28, RT-PCR)
- Cacng4: (TS28, RT-PCR)
- Cadps2: (TS28, RT-PCR) PMID:17428348
- Calb2: (TS28, RT-PCR)
- Calcb: (TS28, knock-in reporter) PMID:24194600
- Calhm2: (TS28, knock-in reporter) PMID:24194600
- Calm4: (TS28, immunohistochemistry) PMID:15922673
- Calm5: (TS28, immunohistochemistry) PMID:15922673
- Calu: (TS28, northern) PMID:14980715; (TS28, northern) PMID:9218460
- Camk2a (calcium/calmodulin-dependent protein kinase II alpha): (TS28, RT-PCR)
- Camk2b: (TS28, RT-PCR)
- Camk2n1: (TS28, RT-PCR) PMID:20693275
- Camk2n1os: (TS28, RT-PCR) PMID:20693275
- Camk4: (TS28, RT-PCR)
- Canx (calnexin): (TS27, RT-PCR) PMID:18528784
- Capn5: (TS24, RNA in situ) PMID:10559499; (TS28, knock-in reporter) PMID:14749380; 2 more
- Capn7: (TS28, knock-in reporter); (TS28, RT-PCR)
- Carnmt1: (TS28, RT-PCR) PMID:37612136
- Casc3: (TS28, knock-in reporter) PMID:24194600
- Caskin2: (TS28, knock-in reporter) PMID:24194600
- Casp12: (TS28, RT-PCR)
- Casp2: (TS28, RT-PCR) PMID:8087842; (TS28, RT-PCR)
- Casp3: (TS26, western) PMID:12717433; (TS27, western) PMID:12717433
- Casp7: (TS27, western) PMID:12717433; (TS26, western) PMID:12717433
- Casp8: (TS28, northern) PMID:9654089
- Casp9: (TS26, western) PMID:12717433; (TS27, western) PMID:12717433
- Cast: (TS28, knock-in reporter) PMID:24194600
- Castor1: (TS28, knock-in reporter) PMID:24194600
- Casz1 (castor zinc finger 1): (TS28, knock-in reporter) PMID:24194600
- Cbfb: (TS28, northern) PMID:7862157
- Cbr1: (TS28, RT-PCR) PMID:12466854
- Cbr3: (TS28, RT-PCR) PMID:12466854
- Cbx1: (TS28, northern) PMID:1708124
- Cbx2: (TS28, western) PMID:9571155
- Cbx4: (TS28, knock-in reporter) PMID:24194600
- Ccdc120: (TS28, knock-in reporter) PMID:24194600
- Ccdc50 (coiled-coil domain containing 50): (TS28, northern) PMID:17503326
- Ccdc88c: (TS28, knock-in reporter) PMID:24194600
- Ccdc92: (TS28, knock-in reporter) PMID:24194600
- Cck: (TS28, knock-in reporter) PMID:24194600; (TS28, RT-PCR)
- Ccl17: (TS25, RT-PCR) PMID:19923453; (TS28, RT-PCR) PMID:19923453; 1 more
- Ccl19: (TS25, RT-PCR) PMID:19923453; (TS27, RT-PCR) PMID:19923453; 2 more
- Ccl21a: (TS27, RT-PCR) PMID:19923453; (TS25, RT-PCR) PMID:19923453; 2 more
- Ccl21b: (TS25, RT-PCR) PMID:19923453; (TS27, RT-PCR) PMID:19923453; 2 more
- Ccl21c: (TS27, RT-PCR) PMID:19923453; (TS28, RT-PCR) PMID:19923453; 1 more
- Ccl22: (TS25, RT-PCR) PMID:19923453; (TS27, RT-PCR) PMID:19923453; 1 more
- Ccl25: (TS27, RT-PCR) PMID:19923453; (TS25, RT-PCR) PMID:19923453; 1 more
- Ccl5 (C-C motif chemokine ligand 5): (TS27, RT-PCR) PMID:19923453; (TS25, RT-PCR) PMID:19923453; 1 more
- Ccl9: (TS28, RT-PCR); (TS28, knock-in reporter) PMID:24194600
- Ccn2: (TS24, immunohistochemistry) PMID:18481203
- Ccn5: (TS24, immunohistochemistry) PMID:18481203
- Ccna2: (TS28, RT-PCR)
- Ccnb1: (TS28, knock-in reporter) PMID:24194600; (TS28, northern) PMID:1280449; 1 more
- Ccnd1: (TS28, northern) PMID:9052931; (TS28, RT-PCR)
- Ccnd2: (TS28, RT-PCR)
- Ccnd3: (TS28, northern) PMID:9052931
- Ccndbp1: (TS24, RNA in situ) PMID:17256742; (TS28, RT-PCR)
- Ccng1: (TS28, RT-PCR)
- Ccnt1: (TS28, western) PMID:19364821
- Ccnt2: (TS28, western) PMID:19364821; (TS28, knock-in reporter) PMID:24194600
- Ccr1l1: (TS28, RT-PCR)
- Ccr2 (C-C motif chemokine receptor 2): (TS28, RT-PCR)
- Ccr4: (TS28, RT-PCR)
- Ccr5: (TS28, RT-PCR)
- Ccr6: (TS28, knock-in reporter) PMID:24194600; (TS28, RT-PCR)
- Ccr7: (TS28, RT-PCR); (TS26, RT-PCR) PMID:14512296
- Ccr9: (TS28, northern) PMID:10229797; (TS26, RT-PCR) PMID:14512296
- Ccrl2: (TS28, RT-PCR)
- Cct6b (chaperonin containing TCP1 subunit 6B): (TS28, RT-PCR) PMID:12383505
- Cct8: (TS28, RT-PCR) PMID:12466854
- Cd164: (TS28, northern) PMID:10491205
- Cd177: (TS26, northern) PMID:9611252
- Cd2: (TS28, RT-PCR)
- Cd207: (TS28, immunohistochemistry) PMID:33542915
- Cd22: (TS28, RT-PCR)
- Cd247: (TS28, RT-PCR)
- Cd248 (CD248 antigen, endosialin): (TS24, immunohistochemistry) PMID:17628549; (TS27, immunohistochemistry) PMID:17628549; 4 more
- Cd24a: (TS24, immunohistochemistry) PMID:10648399
- Cd27 (CD27 antigen): (TS28, RT-PCR)
- Cd2ap: (TS28, western) PMID:9741631; (TS28, northern) PMID:9741631; 1 more
- Cd2bp2: (TS28, western) PMID:26082520; (TS28, RT-PCR) PMID:26082520
- Cd320 (CD320 antigen): (TS28, RT-PCR) PMID:15112104
- Cd38: (TS28, RT-PCR)
- Cd3e: (TS24, RNA in situ) PMID:10559499; (TS28, immunohistochemistry) PMID:15662416; 5 more
- Cd4: (TS28, immunohistochemistry) PMID:17683113; (TS28, immunohistochemistry) PMID:34037780; 3 more
- Cd40: (TS28, knock-in reporter) PMID:24194600; (TS28, RT-PCR)
- Cd44 (CD44 antigen): (TS28, RT-PCR)
- Cd47: (TS26, RNA in situ) PMID:25288019; (TS28, RT-PCR); 1 more
- Cd53: (TS28, RT-PCR)
- Cd5l: (TS26, northern) PMID:9611252
- Cd7: (TS28, RT-PCR)
- Cd79b (CD79B antigen): (TS28, RT-PCR)
- Cd83: (TS28, knock-in reporter) PMID:24194600
- Cd8a: (TS28, RT-PCR); (TS28, immunohistochemistry) PMID:17683113; 2 more
- Cd8b1: (TS25, immunohistochemistry) PMID:22425250; (TS28, RT-PCR)
- Cd99: (TS28, western) PMID:15978751; (TS28, northern) PMID:15978751
- Cd99l2: (TS28, northern) PMID:12706889
- Cdc14a: (TS28, knock-in reporter) PMID:24194600
- Cdc25a (cell division cycle 25A): (TS25, RNA in situ) PMID:7635051
- Cdc25c: (TS28, northern) PMID:7601309
- Cdc34: (TS28, knock-in reporter) PMID:24194600
- Cdc42: (TS28, knock-in reporter) PMID:24194600; (TS28, RT-PCR)
- Cdc7: (TS28, northern) PMID:9722556; (TS28, western) PMID:9722556
- Cdca5: (TS28, knock-in reporter) PMID:24194600
- Cdh1: (TS24, knock-in reporter) PMID:15673570; (TS28, RT-PCR)
- Cdh2: (TS28, western) PMID:31704914; (TS28, RT-PCR) PMID:31704914
- Cdh23: (TS28, RT-PCR) PMID:11138008
- Cdh4: (TS28, knock-in reporter) PMID:24194600; (TS28, northern) PMID:8247017
- Cdh5: (TS25, RNA in situ) PMID:8555485; (TS28, northern) PMID:8555485
- Cdk16: (TS28, northern) PMID:1437147
- Cdk18 (cyclin dependent kinase 18): (TS28, northern) PMID:1437147
- Cdk4: (TS28, northern) PMID:9052931
- Cdk5 (cyclin dependent kinase 5): (TS28, RT-PCR)
- Cdk5rap3: (TS28, RT-PCR) PMID:30635284; (TS28, western) PMID:30635284
- Cdk9: (TS28, western) PMID:19364821; (TS28, knock-in reporter) PMID:24194600
- Cdkl4: (TS28, knock-in reporter) PMID:24194600
- Cdkn1a: (TS28, western) PMID:19273598; (TS28, western) PMID:24013501; 3 more
- Cdkn1b: (TS27, immunohistochemistry) PMID:11218061; (TS28, immunohistochemistry) PMID:11218061; 3 more
- Cdkn2a: (TS28, RT-PCR) PMID:9244355
- Cdkn2b: (TS28, western) PMID:9244355; (TS28, RT-PCR) PMID:9244355
- Cdkn2c: (TS28, western) PMID:9244355
- Cdkn2d (cyclin dependent kinase inhibitor 2D): (TS28, western) PMID:9244355
- Cdnf: (TS28, RT-PCR) PMID:17611540
- Cdr1os: (TS28, RT-PCR) PMID:29887379
- Ceacam1: (TS28, RNase protection) PMID:7628460
- Ceacam10: (TS28, RNase protection) PMID:7744068
- Cebpz: (TS28, RT-PCR); (TS28, RT-PCR) PMID:8604343
- Celf2: (TS27, RNA in situ) PMID:16033648
- Celf5 (CUGBP, Elav-like family member 5): (TS27, RNA in situ) PMID:16033648
- Celsr2: (TS28, RT-PCR)
- Cenpe: (TS28, knock-in reporter) PMID:24194600
- Cenph: (TS28, RT-PCR) PMID:10488063
- Cenpu: (TS28, RT-PCR) PMID:15116101; (TS28, RNA in situ) PMID:23724000; 2 more
- Cep126: (TS28, knock-in reporter) PMID:24194600
- Cep164 (centrosomal protein 164): (TS28, knock-in reporter) PMID:24194600
- Cep250: (TS28, RT-PCR)
- Cep83: (TS28, knock-in reporter) PMID:24194600
- Cep97 (centrosomal protein 97): (TS28, knock-in reporter) PMID:24194600
- Cer1: (TS28, RT-PCR)
- Cfap126: (TS28, RT-PCR) PMID:22153975
- Cfap20: (TS28, northern) PMID:8688464
- Cfap298: (TS28, RT-PCR) PMID:12466854
- Cfap410: (TS28, RT-PCR) PMID:12466854
- Cfap68: (TS28, knock-in reporter) PMID:24194600
- Cfap69: (TS28, knock-in reporter) PMID:24194600
- Cfl1: (TS24, RNA in situ) PMID:15649475; (TS28, western) PMID:15649475
- Cftr: (TS28, RT-PCR) PMID:1377165
- Ch25h: (TS28, knock-in reporter) PMID:24194600
- Chac1: (TS28, northern) PMID:22445366
- Chaf1b: (TS28, RT-PCR) PMID:12466854
- Chaserr: (TS28, RT-PCR) PMID:31704914
- Chd2: (TS28, RT-PCR) PMID:16810678
- Chd4: (TS28, knock-in reporter) PMID:24194600
- Chd8: (TS28, western) PMID:27602517; (TS28, RT-PCR) PMID:27602517
- Chdh: (TS28, knock-in reporter) PMID:24194600
- Chga: (TS28, RT-PCR)
- Chn1 (chimerin 1): (TS28, knock-in reporter) PMID:24194600
- Chrac1: (TS28, knock-in reporter) PMID:24194600
- Chrna2: (TS27, RT-PCR) PMID:12225896; (TS26, RT-PCR) PMID:12225896; 3 more
- Chrna3: (TS26, RT-PCR) PMID:12225896; (TS27, RT-PCR) PMID:12225896; 2 more
- Chrna4: (TS26, RT-PCR) PMID:12225896; (TS27, RT-PCR) PMID:12225896; 2 more
- Chrna5: (TS26, RT-PCR) PMID:12225896; (TS24, RT-PCR) PMID:12225896; 2 more
- Chrna7 (cholinergic receptor, nicotinic, alpha polypeptide 7): (TS27, RT-PCR) PMID:12225896; (TS26, RT-PCR) PMID:12225896; 2 more
- Chrnb2: (TS26, RT-PCR) PMID:12225896; (TS25, RT-PCR) PMID:12225896; 2 more
- Chrnb4: (TS26, RT-PCR) PMID:12225896; (TS24, RT-PCR) PMID:12225896; 2 more
- Chst2: (TS28, northern) PMID:9712885
- Chst3: (TS28, RT-PCR); (TS28, knock-in reporter)
- Chtf18: (TS28, northern) PMID:18250106; (TS28, knock-in reporter) PMID:24194600
- Chtop: (TS24, immunohistochemistry) PMID:19858291
- Chuk: (TS28, RT-PCR); (TS28, RT-PCR) PMID:19703589
- Cib1: (TS28, knock-in reporter) PMID:24194600
- Cic: (TS27, RNA in situ) PMID:20932939
- Cidec (cell death-inducing DFFA-like effector c): (TS28, RT-PCR)
- Cisd1: (TS28, RT-PCR) PMID:17376863
- Cit: (TS28, northern) PMID:8543060
- Cited4: (TS28, knock-in reporter) PMID:24194600
- Ciz1: (TS28, RT-PCR) PMID:22366453
- Ckap4: (TS28, knock-in reporter) PMID:24194600
- Ckmt1 (creatine kinase, mitochondrial 1, ubiquitous): (TS28, RT-PCR) PMID:24587121; (TS28, western) PMID:24587121
- Ckmt2: (TS28, RT-PCR) PMID:24587121
- Clca1: (TS28, RT-PCR) PMID:19210762
- Clca2: (TS28, RT-PCR); (TS28, RT-PCR) PMID:19210762
- Clca3a1: (TS28, RT-PCR) PMID:11483609; (TS28, RT-PCR) PMID:19210762
- Clca3a2: (TS28, RT-PCR) PMID:11483609; (TS28, RT-PCR) PMID:19210762
- Clca3b (chloride channel accessory 3B): (TS28, RT-PCR) PMID:19210762
- Clca4a (chloride channel accessory 4A): (TS28, RT-PCR) PMID:19210762
- Cldn12: (TS28, knock-in reporter) PMID:24194600
- Cldn13: (TS28, knock-in reporter) PMID:24194600; (TS28, northern) PMID:20844758; 1 more
- Clec10a: (TS28, RT-PCR) PMID:12016228
- Clec2i: (TS28, knock-in reporter) PMID:24194600
- Clec4d: (TS28, northern) PMID:9660840
- Clec4n: (TS28, northern) PMID:10363996
- Clk4: (TS28, RT-PCR) PMID:9339371
- Cln3: (TS24, RNA in situ) PMID:27453211
- Cln8: (TS28, northern) PMID:15826318
- Clp1: (TS26, western) PMID:32081435
- Clpx: (TS28, knock-in reporter) PMID:24194600
- Clspn: (TS28, knock-in reporter) PMID:24194600
- Clu: (TS24, RNA in situ) PMID:8354695; (TS26, RNA in situ) PMID:8354695; 1 more
- Cmklr2: (TS27, RT-PCR) PMID:24589776; (TS28, RT-PCR) PMID:24589776
- Cmtr2 (cap methyltransferase 2): (TS28, knock-in reporter) PMID:24194600
- Cnbp: (TS28, RT-PCR); (TS28, knock-in reporter) PMID:24194600
- Cnmd: (TS28, northern) PMID:12714610; (TS28, northern) PMID:10213081; 1 more
- Cnn1: (TS28, northern) PMID:8550594
- Cnot1 (CCR4-NOT transcription complex, subunit 1): (TS28, western) PMID:21741365
- Cnot10: (TS28, western) PMID:21741365
- Cnot2: (TS28, western) PMID:21741365
- Cnot3: (TS28, western) PMID:21741365
- Cnot6: (TS28, western) PMID:21741365
- Cnot6l: (TS28, western) PMID:21741365
- Cnot7: (TS28, western) PMID:21741365
- Cnot8: (TS28, western) PMID:21741365
- Cnot9: (TS28, western) PMID:21741365
- Cnppd1: (TS28, knock-in reporter) PMID:24194600
- Cnr2: (TS28, RT-PCR)
- Col11a2: (TS28, RT-PCR) PMID:15112104
- Col18a1: (TS28, RT-PCR) PMID:12466854; (TS28, knock-in reporter) PMID:24194600
- Col4a1: (TS28, RT-PCR)
- Col6a1: (TS28, immunohistochemistry) PMID:8853993; (TS28, RT-PCR) PMID:12466854; 1 more
- Col6a2: (TS28, RT-PCR) PMID:12466854; (TS28, knock-in reporter) PMID:24194600
- Commd7: (TS28, northern) PMID:12801642
- Comt: (TS28, knock-in reporter) PMID:24194600
- Cops2: (TS28, northern) PMID:15183309
- Cops5: (TS24, RNA in situ) PMID:15183309; (TS28, northern) PMID:15183309
- Coq2: (TS28, knock-in reporter) PMID:24194600
- Coro1a: (TS28, knock-in reporter) PMID:24194600
- Coro7: (TS28, western) PMID:15327992; (TS28, western) PMID:21130766; 2 more
- Cox4i1: (TS28, RT-PCR)
- Cox7c: (TS28, knock-in reporter) PMID:24194600
- Cp: (TS28, RT-PCR)
- Cpb1 (carboxypeptidase B1): (TS28, knock-in reporter) PMID:24194600
- Cphx1: (TS27, RT-PCR) PMID:17567914
- Cpsf1: (TS27, RNA in situ) PMID:16033648
- Cr1l: (TS28, RT-PCR) PMID:8138038; (TS28, RT-PCR); 2 more
- Cr2: (TS27, RT-PCR) PMID:8138038; (TS28, RT-PCR) PMID:8138038
- Creb1: (TS26, western) PMID:12015964
- Creb3l1: (TS28, RNA in situ) PMID:20932939; (TS27, northern) PMID:10350641; 2 more
- Crh: (TS28, RT-PCR) PMID:21050473
- Crhbp: (TS28, RT-PCR) PMID:21050473
- Crhr1: (TS28, RT-PCR) PMID:21050473
- Crhr2: (TS28, RT-PCR) PMID:21050473; (TS28, RT-PCR) PMID:15514029
- Crip1: (TS28, RT-PCR)
- Crip3: (TS27, RNA in situ) PMID:20932939; (TS28, RNA in situ) PMID:20932939; 1 more
- Crk: (TS28, western) PMID:7478571
- Crkl: (TS28, western) PMID:7478571
- Cryaa: (TS28, RT-PCR) PMID:12466854
- Csf1: (TS28, RT-PCR) PMID:20504948
- Csf1r: (TS28, RT-PCR) PMID:20504948
- Csf2: (TS26, RT-PCR) PMID:1649220; (TS26, RT-PCR) PMID:9344502; 4 more
- Csf3: (TS28, RT-PCR) PMID:8138038; (TS27, RT-PCR) PMID:8138038
- Csk: (TS24, northern) PMID:8197166; (TS28, knock-in reporter) PMID:24194600; 1 more
- Csnk2a1: (TS24, RNA in situ) PMID:8184654; (TS28, RT-PCR)
- Csrnp1: (TS28, western) PMID:17726538; (TS28, northern) PMID:17726538
- Csrnp2: (TS28, northern) PMID:17726538; (TS28, western) PMID:17726538
- Cst6: (TS28, RT-PCR) PMID:12393798
- Cstb: (TS28, RT-PCR) PMID:12466854
- Ctbp1: (TS28, northern) PMID:10567582
- Ctbp2: (TS28, northern) PMID:10567582
- Ctcf: (TS28, RT-PCR)
- Ctdsp1: (TS28, knock-in reporter) PMID:24194600
- Cth: (TS28, western) PMID:15038791; (TS28, northern) PMID:15038791
- Ctnnb1 (catenin beta 1): (TS28, RT-PCR)
- Ctnnbip1: (TS28, knock-in reporter) PMID:24194600
- Ctsc: (TS28, RT-PCR)
- Ctsk: (TS28, northern) PMID:8814310
- Ctso (cathepsin O): (TS28, knock-in reporter) PMID:24194600
- Cttn (cortactin): (TS28, knock-in reporter) PMID:24194600
- Cul1: (TS28, western) PMID:10531039
- Cul3: (TS28, western) PMID:10500095
- Cul5: (TS28, knock-in reporter) PMID:24194600
